Organism: Rattus norvegicus
Source: Gene Ontology annotations
Aspect: biological process
Evidence codes: IEA electronic annotation; ISO sequence orthology; ISS sequence or structural similarity

Genes annotated directly (5):
- Pex16 (peroxisomal biogenesis factor 16): involved in, IEA; ISO
- Pex26 (peroxisomal biogenesis factor 26): involved in, ISO
- Rab7a (RAB7A, member RAS oncogene family): involved in, ISO
- Snx3 (sorting nexin 3): involved in, ISS; ISO
- Stxbp3 (syntaxin binding protein 3): acts upstream of or within, ISO

GO term: protein to membrane docking
The initial attachment of a protein to a target membrane, mediated by a proteins protruding from the target membrane. Docking requires only that the proteins come close enough to interact and adhere.
Identifier: GO:0022615
Synonyms: protein-membrane docking
Parent terms: is a membrane docking
